Organism: Mus musculus
Source: MSigDB 2026.2.Mm, GO biological process

Members (39):
Ar, Lbh, Foxa1, Cyp7b1, Gm42742, Hdac6, Phb2, Strn3, Med1, Cdk12, Ddrgk1, Pak1, Src, Cnot1, Lats1, Isl1, Kank2, Cnot2, Carm1, Vps11, Ufsp2, Fshr, Kmt2d, Ufm1, Dnaaf4,
Skp2, Parp1, Brca1, Wbp2, Trp63, Hdac2, Hdac1, Srarp, Vps18, Cnot3, Cnot9, Ufl1, Uba5, Zfp366

Gene set: GOBP_REGULATION_OF_INTRACELLULAR_ESTROGEN_RECEPTOR_SIGNALING_PATHWAY
regulation of intracellular estrogen receptor signaling pathway
Exact source: GO:0033146
